Set: Oligodactyly
Species: Homo sapiens
Database: Enrichr library DisGeNET
Set type: genes associated with a disease
Resource: https://www.disgenet.org

Genes (9):
BTRC, CYP26B1, DLX5, DLX6, HOXD13, LMBR1, SEM1, TP63, WNT10B
